FM1-43
Homo sapiens, Probes & Drugs

Targets (5):
- CHRM1 (cholinergic receptor muscarinic 1): cellular pActivity 7.36
- CHRM2 (cholinergic receptor muscarinic 2): cellular pActivity 7.26
- CHRM3 (cholinergic receptor muscarinic 3): cellular pActivity 7.52
- CHRM4 (cholinergic receptor muscarinic 4): cellular pActivity 6.99
- CHRM5 (cholinergic receptor muscarinic 5): cellular pActivity 7.08
